# specification of organ identity

Organism: Homo sapiens
Source: Harmonizome dataset GO Biological Process Annotations
Set type: biological process
Association: gene-biological process associations from curated gene annotations
Measurement: association by literature curation

The regionalization process in which the identity of an organ primordium is specified. Identity is considered to be the aggregate of characteristics by which a structure is recognized. (Gene Ontology, GO_0010092)

Genes (13):
- AXIN2 (axin 2)
- BMP4 (bone morphogenetic protein 4)
- FOXH1 (forkhead box H1)
- GLI3 (GLI family zinc finger 3)
- ISL1 (ISL LIM homeobox 1)
- MEF2C (myocyte enhancer factor 2C)
- MESP1 (mesoderm posterior bHLH transcription factor 1)
- PAX2 (paired box 2)
- PAX3 (paired box 3)
- PAX8 (paired box 8)
- RBPJ (recombination signal binding protein for immunoglobulin kappa J region)
- SMARCD3 (SWI/SNF related BAF chromatin remodeling complex subunit D3)
- TBR1 (T-box brain transcription factor 1)

Link: http://amigo.geneontology.org/amigo/term/GO:0010092
